# PMC7927998-2020 249243 SLOMA SUPPL TAB2.xls-UP Coding patient3-SLC4A1

Organism: Homo sapiens
Source: Enrichr library Rummagene signatures
Set type: gene sets mined from supplementary tables of open-access papers
Resource: https://rummagene.com/

Labelled up (585):
FCER1G, GPR141, STRIP2, HOXA6, TEKTIP1, LOX, MALT1, FAM107B, PIK3R6, DUSP6, P2RY10, CYBA, HK3, MYO1G, MS4A2, TSPYL2, SPI1, C1RL, BTG1, DENND1C, ULBP2, CXCL1, ERLN, TRIM62, RUNX2,
ARHGAP11A, TPM4, CTR9, TIPARP, BTG2, PRDX5, NKG7, ITGAL, TDRD9, CCND3, SGK1, HSH2D, ADAP1, SLC24A3, ARL4C, LAIR2, TCEAL5, CAPG, GCNT4, BMP6, SLC8A3, HOXA2, SKAP1, P2RY14, ZNF358,
ANTXR2, CXCR4, RTN2, ACSL4, ABHD8, BST2, VCL, RAC2, MOB3A, TGFA, MFAP3, SH3BGRL3, GIPC3, LIF, CNIH4, ABHD4, MMP19, DNAJB4, RHOC, DBNDD2, CPAP, FOSL2, AVP, HVCN1, PTP4A3,
ALPI, LPXN, NDUFS6, CYB5R1, SUCNR1, ATP1B1, SPTBN1, SAMSN1, FBXW10, TFPT, ANPEP, SCN2A, ARG2, CORO1A, SOCS1, CD48, EPX, PLPP1, STON1, GNS, GP5, APPL1, TCF12, NDFIP2, FNBP1L,
THBS1, VWA5A, BAX, LTBP1, SWI5, SERPINB2, TYROBP, SLC37A1, ST8SIA4, CYP11A1, NR4A3, SLC18A2, CCDC6, PTAFR, ANO8, AHRR, SIGLEC16, STAT4, LDOC1, CD44, DDTL, PAFAH2, TIGAR, DMXL2, TRADD,
TMEM81, SHC4, NEU1, SRGN, ZNF503, APOBR, HIPK3, ITGAX, EREG, CD69, PTEN, SLCO3A1, HOXB2, SERPINB1, PRSS23, IRF7, MMP25, YIPF2, JUP, CYTIP, PPDPF, OSM, TRIB1, ZNF521, UPP1,
PTPN6, CR1, CCDC175, PCNX1, LACTB, F2R, G0S2, AGPAT2, ULBP1, EVI2A, CRIP1, ZFP36, ARHGAP30, TNFAIP3, FCRLB, PRR11, GPRC5C, EMILIN2, MS4A3, KLF6, RABEP2, PTGDR2, ZNF654, MAFF, CKLF,
SPP1, SFXN3, HPGDS, GDPD3, SIGLEC11, PTPRC, TOX, ALPG, OSBPL6, HAX1, SAP25, WNK1, NRIP1, SPTAN1, CCDC136, NIN, VIM, FOXP1, C3AR1, RNASE3, STAR, RNASE2, EPAS1, SPRED1, CD53,
JPH1, OSTF1, GDF11, MEA1, RAB37, CD9, NCEH1, BTN2A2, TPSG1, PPP3CC, CNR2, RAB27B, HNRNPA1L2, TWF2, HJURP, IER3IP1, KLF4, MPZL3, CXCL2, RAB20, DDT, ISG15, S1PR1, MYL9, LUM,
IL4, IL1RAP, RUNX1, P2RY2, GABARAPL1, CBLN2, RASAL3, ID2, ARID5B, ERO1A, CD300A, ANXA1, PLEK, FGF18, RRN3P2, CD55, COTL1, NFKBIE, GRINA, CALB2, EEIG1, BTN2A1, HOXA3, HEG1, TRPS1,
PF4V1, CSTA, ARRDC3, LFNG, ITPR2, REL, RRBP1, SORT1, TLR4, CD68, LAIR1, AHNAK, SKAP2, ULBP3, EDARADD, IL17RB, PBXIP1, PPP1R18, ETS1, KLF2, MZT2B, PBX3, MICAL1, RTN4RL2, SLAMF1,
SLC2A14, FRY, NLRP3, USP18, SIGLEC10, MZT2A, HOXB9, GPSM3, TTYH3, SECISBP2L, EVI2B, ATP10D, HRH4, RASGRP4, ATF3, TESPA1, GLA, PLAUR, SLC45A3, GAB2, ALDH1A1, HOXB5, TCEAL3, CD33, GNB5,
F13A1, CTSZ, ZYX, LAT, GSTT2B, LTV1, PRDM8, ACTN1, BTN2A3P, CRELD2, CPA3, MAP1A, CD300C, NRGN, CRHBP, CEBPE, CAMP, PPBP, HOXA10, TNIK, GABARAPL3, RFLNB, MYO1F, CD8B2, ZSWIM4,
NFU1, FYB1, METTL9, FASTKD5, GSTT2, HNRNPA1, DOK2, GFI1, HELZ2, SYTL3, VCAN, COL5A1, SLC35D2, IL18R1, MECOM, ACVR1, LIMS1, NUP98, DEPP1, LONRF3, PRXL2C, LAPTM4A, HOXB3, MYCN, H2AC8,
GALNT3, PRF1, VSIR, TP53I11, SOCS2, GCH1, UGP2, S100A10, BIN2, XYLT1, ST3GAL4, MYO9B, CKAP4, PDXDC1, TRANK1, CASTOR1, ATP11B, GDF10, GMIP, SELL, MYO10, CEBPB, SYK, ALPP, ATP8B4,
HOXA5, NDUFV2, ITGA5, MAX, SMIM14, NTRK1, FAM241B, MT2A, FCGR2A, CD8B, IKZF2, KIAA0513, YES1, TRIM16L, NLK, IGFBP4, PELI1, ARPC2, DACH1, CST7, AURKC, ANXA5, PNRC1, ARSG, LIG3,
UGT1A6, CEBPD, WASF1, CD52, SELP, NR6A1, IER3, MEIS1, PPP1R16B, MBOAT7, TIMP1, RAB3D, NDRG1, TSC22D3, SYCE1L, SIGLEC6, PDXDC2P, HOXA9, OASL, GP6, SFRP5, SNRPB2, FHL1, CHPF, LGALS1,
PRTN3, CTSG, PGGHG, AKAP12, RAB32, LRRC4, ANXA6, TUBB1, RNASE6, TMEM154, RASSF2, MVP, MNMIP1, IQGAP1, NENF, PLXDC2, BMP2K, TUBA4A, AKIRIN2, DOCK8, PTGS2, HAL, RALB, STX3, AHR,
GAB4, TNFSF12, ITM2C, FCGR2C, CUEDC1, BASP1, MARCHF4, S100A11, AEBP1, CDHR1, NDUFB3, ARHGAP45, STON1-GTF2A1L, NAP1L3, KCTD17, EAF2, SEMA7A, TCEAL8, CR1L, H2AC4, PRKCD, AMZ2, MT1X, FKBP5, EGR1,
CEBPA, RRN3, HDC, FCGR2B, IL17RA, RCSD1, PDE4D, STXBP6, HOXB4, SLC2A3, CD63, IQCJ-SCHIP1, IL3RA, MAPRE2, HOXA7, DENND3, ADRB2, NEK6, HOXA4, RILPL2, HTR1F, NMB, RNASEK, FREM1, SEMA4A,
KDELR1, ZDHHC12, EGR3, TNFSF12-TNFSF13, CNTNAP2, IL33R, ARRB2, MYO5A, HPGD, SMIM3, ATP5MF, CD300LF, PF4, HDAC5, AFF1, CLEC4D, DPP4, NETO2, ZNF2, FNBP1, GNAI1, HNRNPA1L3, MYADM, RAB44, NEK7,
PTPRD, GATA2, ADD3, CCL5, TRIM16, VAV3, MCTS1, GP1BB, TTLL7, PTX3, LAX1, FCER1A, CXCL3, SLC16A3, NFAM1, USP41P, ALOX5, BATF, TENT5A, ITGB5, CBL, TNFSF13, IL10RA, SUN2, NFATC3,
DCUN1D3, VWF, RHBDD2, RGS19, HLX, CCNA1, SYNE3, LINGO3, BHLHE40, PRG2, MMRN1, CYTH4, PTGER3, PRNP, SLC44A1, PHACTR4, NOTCH1, SIRPA, ZFAND6, LYZ, ARHGEF6, NR4A2, STARD9, PTPRE, HIPK2,
PRR13, FBXW10B, CYP1B1, ALOX5AP, NCR3, SGCB, RAB27A, ENPP3, PLA2G4A, PAG1

Study: PMC7927998
